Organism: Homo sapiens
Source: Harmonizome dataset HMDB Metabolites of Enzymes
Set type: metabolite
Association: protein-metabolite associations by manual literature curation
Measurement: association by literature curation

Genes (34):
APOA5, DGAT1, LIPC, PNLIP, APOB, PNLIPRP1, CD36, DGAT2, MGLL, PNPLA4, APOA4, CPT1A, SLC27A1, MOGAT3, PNLIPRP2, CEL, PNPLA3, MTTP, LIPE, MOGAT2, APOE, PLB1, LIPA, LIPF, MOGAT1,
P4HB, CETP, LIPG, APOC3, LPL, CPT1B, CES1, CPT2, APOA1

Gene set: TG(16:0/20:4(8Z,11Z,14Z,17Z)/22:5(7Z,10Z,13Z,16Z,19Z))
Link: http://www.hmdb.ca/metabolites/HMDB44554
